Organism: Caenorhabditis elegans
Source: WormEnrichr library GO Biological Process AutoRIF Predicted zscore
Set type: genes predicted for the term from their co-expression with genes already linked to it

Genes (200):
aat-5, abts-3, acy-1, acy-2, aex-3, amt-3, arcp-1, arrd-6, atln-2, avr-14, bam-2, bug-1, C03H5.6, C29H12.6, C46H11.10, cab-1, cah-6, cal-4, camt-1, ccb-1, cdka-1, cest-19, cfi-1, cha-1, che-12,
ckk-1, ckr-2, cla-1, clh-2, clip-1, cls-3, cpna-5, ctbp-1, daf-5, dgk-1, dgk-3, dgk-5, DH11.5, dmsr-1, dmsr-8, dop-2, dop-5, dyc-1, dyn-1, egl-10, egl-19, egl-2, egl-8, exp-2, F10E7.9,
F20D6.8, F21D12.3, F26F12.3, F28E10.1, F32B5.7, F33G12.6, F54E4.3, F54G2.1, fmil-1, frm-3, frm-8, gar-1, gar-2, gar-3, gbb-1, glb-24, glc-3, glr-5, gpa-7, gpcp-1, grk-1, H01G02.3, H10E21.5, hda-4, hif-1,
hlh-30, ida-1, ilcr-1, inx-1, ist-1, jip-1, jnk-1, jph-1, K05F1.6, K09F5.6, kcnl-1, kin-1, klu-1, kvs-3, lgc-39, lgc-46, lin-14, lin-59, M02E1.1, M03C11.1, madd-2, madd-4, marc-5, mef-2, mfsd-6,
mgl-3, miz-1, mpz-1, nca-2, ncx-4, nep-11, nep-26, nhl-3, nhr-1, nhr-88, nlr-1, nrsn-1, nrx-1, nssp-70, olrn-1, pde-1, pde-3, pde-4, pdfr-1, pef-1, pghm-1, pitp-1, pkc-1, plc-1, pll-1,
plx-2, prhg-1, ptl-1, ptp-1, ptp-3, qui-1, R04E5.8, rab-3, rbf-1, rga-6, rgs-6, rimb-1, rpy-1, sad-1, seb-3, sem-4, shl-1, sipa-1, slo-1, sma-9, snt-1, snt-4, sol-1, spv-1, sul-2,
syd-1, T12A7.2, T13H5.1, T28D6.4, T28D6.5, tag-180, tax-6, tbc-16, tbc-8, tom-1, tpa-1, trk-1, trp-1, trp-2, twk-2, tyra-3, ubc-17, unc-1, unc-10, unc-103, unc-104, unc-13, unc-14, unc-16, unc-18,
unc-2, unc-36, unc-41, unc-7, unc-70, unc-73, unc-77, unc-79, unc-80, unc-9, W03G11.4, W05H12.1, W06H8.6, wdfy-3, Y43F8C.3, Y47A7.2, Y53F4B.12, Y54G2A.26, Y64G10A.7, Y97E10AR.1, zag-1, ZC581.9, zfh-2, zfp-1, ZK265.7

Gene set: regulation of protein kinase activity (GO:0045859)
